GO term: multi-eIF complex
Species: Drosophila melanogaster
Database: Gene Ontology annotations
Description: A multifactor complex composed of multiple translation initiation factors and the initiatior tRNAiMet, which is ready to bind to the small (40S) ribosome to form the 43S preinitiation complex. In S. cerevisiae, this complex is composed of eIF1, eIF2, eIF3, and eIF5.
Identifier: GO:0043614
Synonyms: multifactor translation initiation factor (eIF) complex
Parent terms: is a ribonucleoprotein complex; part of cytoplasm
Aspect: cellular component
Evidence codes: ISS sequence or structural similarity

Genes annotated directly (3):
- eIF1 (eukaryotic translation initiation factor 1): part of, ISS
- eIF2beta (eukaryotic translation initiation factor 2 subunit beta): part of, ISS
- eIF2gamma (eukaryotic translation initiation factor 2 subunit gamma): part of, ISS
